# CLDND1

Organism: Homo sapiens
Source: Harmonizome dataset Pathway Commons Protein-Protein Interactions
Set type: interacting protein
Association: protein-protein associations from low-throughput or high-throughput protein-protein interaction data
Measurement: association by data aggregation

claudin domain containing 1.  (NCBI Entrez Gene Database, 56650)

Genes (46):
ABCC4, ADGRL4, ATP1B3, ATP6V0A2, BSG, CD40, CD47, CD59, CD63, EMP1, EMP3, FAP, GLMP, HGSNAT, HNF4A, ICAM2, IL13RA2, LAMP1, LAMP2, LNPEP, MPZL1, MPZL2, NPC1, NPTN, PACC1,
PLPP2, PRNP, PTPRJ, SCARB2, SLC11A2, SLC12A2, SLC15A4, SLC29A1, SLC36A4, SLC3A2, SLC43A3, SLC46A1, SLC7A1, SLC9A7, SLCO3A1, SPPL2A, SYPL1, TMEM181, TMEM87A, TSPAN3, UBC

Link: http://www.ncbi.nlm.nih.gov/gene/56650
